# zinc:proton antiporter activity (GO:0140826)

Organism: Homo sapiens
Source: miEAA, GO Annotations indirect mature

microRNAs (98):
- hsa-miR-106b-5p
- hsa-miR-187-5p
- hsa-miR-548h-3p
- hsa-miR-199a-3p
- hsa-miR-20b-5p
- hsa-miR-382-3p
- hsa-miR-5589-5p
- hsa-miR-6811-5p
- hsa-miR-5571-5p
- hsa-miR-6893-5p
- hsa-miR-6728-3p
- hsa-miR-511-5p
- hsa-miR-497-3p
- hsa-miR-6884-5p
- hsa-miR-33b-5p
- hsa-miR-33a-5p
- hsa-miR-579-3p
- hsa-miR-199b-3p
- hsa-miR-665
- hsa-miR-526b-3p
- hsa-miR-7160-5p
- hsa-miR-1827
- hsa-miR-20a-5p
- hsa-miR-519c-3p
- hsa-miR-548d-3p
- hsa-miR-6511b-5p
- hsa-miR-548z
- hsa-miR-155-5p
- hsa-miR-6746-5p
- hsa-miR-548bb-3p
- hsa-miR-4478
- hsa-miR-193b-3p
- hsa-miR-4999-5p
- hsa-miR-940
- hsa-miR-3133
- hsa-miR-423-3p
- hsa-miR-4722-5p
- hsa-miR-203b-3p
- hsa-miR-4501
- hsa-miR-4742-3p
- hsa-miR-2355-5p
- hsa-miR-519d-3p
- hsa-miR-374b-3p
- hsa-miR-153-5p
- hsa-miR-6807-5p
- hsa-miR-6808-5p
- hsa-miR-4761-5p
- hsa-miR-6506-5p
- hsa-miR-1277-5p
- hsa-let-7b-5p
- hsa-miR-6830-3p
- hsa-miR-619-5p
- hsa-miR-15b-3p
- hsa-miR-196b-5p
- hsa-miR-888-5p
- hsa-miR-142-3p
- hsa-miR-3611
- hsa-miR-4649-3p
- hsa-miR-548aa
- hsa-miR-615-3p
- hsa-miR-485-5p
- hsa-miR-17-5p
- hsa-miR-664b-3p
- hsa-miR-3129-5p
- hsa-miR-519b-3p
- hsa-miR-6771-5p
- hsa-miR-196a-5p
- hsa-miR-4524a-5p
- hsa-miR-106a-5p
- hsa-miR-548ac
- hsa-miR-4524b-3p
- hsa-miR-5692a
- hsa-miR-4524b-5p
- hsa-miR-186-5p
- hsa-miR-6806-5p
- hsa-miR-6776-3p
- hsa-miR-4446-5p
- hsa-miR-4280
- hsa-miR-5089-5p
- hsa-miR-1250-3p
- hsa-miR-3679-3p
- hsa-miR-548t-3p
- hsa-miR-519a-3p
- hsa-miR-4768-3p
- hsa-miR-3191-5p
- hsa-miR-93-5p
- hsa-miR-4506
- hsa-miR-4731-5p
- hsa-miR-6744-5p
- hsa-miR-4680-5p
- hsa-miR-16-5p
- hsa-miR-3929
- hsa-miR-548ap-3p
- hsa-miR-7705
- hsa-miR-496
- hsa-let-7d-5p
- hsa-miR-335-5p
- hsa-miR-7158-3p
